Organism: Homo sapiens
Source: Harmonizome
Gene-disease associations curated from genetic association studies

## myeloma, multiple
disease cluster belonging to disease group cancer (Genetic Association Database)
Genes: CTLA4

## diabetes mellitus, type 1; multiple sclerosis
disease cluster belonging to disease group unknown (Genetic Association Database)
Genes: CD226, CLEC16A

## steatohepatitis, non-alcoholic
disease cluster belonging to disease group unknown (Genetic Association Database)
Genes: MTTP, SOD2

## diabetes complications; fatty liver; fatty liver, alcoholic; obesity
disease cluster belonging to disease group metabolic (Genetic Association Database)
Genes: HP

## tuberous sclerosis
OMIM mapping confirmed by DO. [LS]. (Human Disease Ontology, DOID_13515)
Genes: HTR2C, TSC1, TSC2

## fatty liver; insulin resistance; metabolic syndrome x
disease cluster belonging to disease group metabolic (Genetic Association Database)
Genes: SLC27A5

## nonfatal acute myocardial infarction
disease cluster belonging to disease group cardiovascular (Genetic Association Database)
Genes: ADRB1

## crohn disease; intestinal obstruction
disease cluster belonging to disease group immune (Genetic Association Database)
Genes: CX3CR1, NOD2

## haemophilia with chronic synovitis
disease cluster belonging to disease group immune (Genetic Association Database)
Genes: HLA-B

## myocardial infarct; crohn's disease; asthma; malaria; malaria infection; kawasaki disease; psoriasis vulgaris;
disease cluster belonging to disease group cardiovascular (Genetic Association Database)
Genes: ABO, GYPA, KEL, RHD, SLC14A1

## cachexia; stomach neoplasms
disease cluster belonging to disease group cancer (Genetic Association Database)
Genes: IL10, IL1B, IL1RN

## alcohol abuse; behavior problems
disease cluster belonging to disease group psych (Genetic Association Database)
Genes: HTR2A

## fallopian tube neoplasms
Genes: BRCA1, BRCA2

## irritable bowel syndrome; psoriasis; spondylitis, ankylosing
disease cluster belonging to disease group immune (Genetic Association Database)
Genes: IL23R

## diabetes, type 2; retinopathy, diabetic
disease cluster belonging to disease group vision (Genetic Association Database)
Genes: HIF1A

## left-handedness and visuospatial skills
disease cluster belonging to disease group other (Genetic Association Database)
Genes: APOE

## autoimmune diseases; cryoglobulinemia; hepatitis c, chronic
disease cluster belonging to disease group immune (Genetic Association Database)
Genes: HLA-DQB1, HLA-DRB1

## cerebral hemorrhage; cerebral hemorrhages; hemorrhage; hypertension
disease cluster belonging to disease group cardiovascular (Genetic Association Database)
Genes: APOE

## fragile x syndrome; mental retardation; spinocerebellar degenerations; tremor
disease cluster belonging to disease group unknown (Genetic Association Database)
Genes: FMR1

## fetal growth retardation; intrauterine growth retardation; pre-eclampsia
disease cluster belonging to disease group unknown (Genetic Association Database)
Genes: AGT, F5, NOS3

## lymphoma; splenic neoplasms
disease cluster belonging to disease group cancer (Genetic Association Database)
Genes: IGH

## apoplexy; brain ischemia; coronary disease; coronary heart disease; stroke
disease cluster belonging to disease group cardiovascular (Genetic Association Database)
Genes: PON1

## chronic non-spherocytic haemolytic anaemia.
disease cluster belonging to disease group hematological (Genetic Association Database)
Genes: G6PD

## familial adenomatous polyposis
An autosomal dominant disease that is caused by mutations in the APC gene and involves formation of numerous polyps in the epithelium of the large intestine which are initially benign and later transform into colon cancer. (Human Disease Ontology, DOID_0050424)
Genes: ACE, APC, MUTYH, PLA2G2A

## cardiovascular diseases; coronary artery disease; postoperative complications
disease cluster belonging to disease group cardiovascular (Genetic Association Database)
Genes: MTHFR

## diabetes related insulin traits
disease cluster belonging to disease group metabolic (Genetic Association Database)
Genes: CPVL

## the extent of exercise-induced left ventricular growth in endurance athletes
disease cluster belonging to disease group other (Genetic Association Database)
Genes: ACE

## plasma protein c levels
disease cluster belonging to disease group metabolic (Genetic Association Database)
Genes: COL1A1

## endogenous hypertriglyceridemia and familial hypercholesterolemia
disease cluster belonging to disease group metabolic (Genetic Association Database)
Genes: APOE

## diabetes mellitus, insulin-dependent; diabetes mellitus, type 1; hypoglycemia
disease cluster belonging to disease group immune (Genetic Association Database)
Genes: ACE


Collection: GAD Gene-Disease Associations
